Organism: Homo sapiens
Source: miEAA, NPInter mature

microRNAs (27):
- hsa-miR-1224-3p
- hsa-miR-1271-3p
- hsa-miR-129-2-3p
- hsa-miR-129-5p
- hsa-miR-1298-5p
- hsa-miR-140-3p
- hsa-miR-143-3p
- hsa-miR-182-3p
- hsa-miR-185-3p
- hsa-miR-3184-3p
- hsa-miR-323a-3p
- hsa-miR-370-3p
- hsa-miR-382-5p
- hsa-miR-410-3p
- hsa-miR-423-5p
- hsa-miR-4306
- hsa-miR-449a
- hsa-miR-449b-3p
- hsa-miR-4644
- hsa-miR-4770
- hsa-miR-491-3p
- hsa-miR-501-3p
- hsa-miR-502-5p
- hsa-miR-6088
- hsa-miR-670-5p
- hsa-miR-6893-3p
- hsa-miR-96-5p

microRNA set: DDX39B
